# 4-alpha-hydroxytetrahydrobiopterin dehydratase activity

Organism: Schizosaccharomyces pombe
Source: Gene Ontology annotations
Aspect: molecular function
Evidence codes: IEA electronic annotation

Catalysis of the reaction: (6R)-6-(L-erythro-1,2-dihydroxypropyl)-5,6,7,8-tetrahydro-4a-hydroxypterin = (6R)-6-(L-erythro-1,2-dihydroxypropyl)-7,8-dihydro-6H-pterin + H2O.

Genes annotated directly (1):
- omt2 (4-alpha-hydroxytetrahydrobiopterin dehydratase): enables, IEA

Identifier: GO:0008124
Synonyms: 4a-hydroxytetrahydrobiopterin dehydratase activity; pterin-4-alpha-carbinolamine dehydratase activity; pterin-4a-carbinolamine dehydratase activity
Parent terms: is a hydro-lyase activity
